# NSUN5P2

Organism: Homo sapiens
Source: miEAA, NPInter mature

microRNAs (5):
- hsa-miR-296-3p
- hsa-miR-551a
- hsa-miR-551b-5p
- hsa-miR-668-3p
- hsa-miR-892c-3p
